# KALS-1

Organism: Homo sapiens
Source: Harmonizome dataset GDSC Cell Line Gene Expression Profiles
Set type: cell line
Association: gene-cell line associations by differential expression of gene across cell lines
Measurement: gene expression by microarray

High expression (163):
PIP5K1C, USP9X, SAE1, ACTA2, NR1H2, PEA15, CNN1, PDLIM7, TK2, ZNF134, SUPV3L1, FLNA, ACTG2, ARHGAP35, TRIM26, ZNF419, DKFZP564C152, TAB2, TOR1A, ATP13A2, ATP6V1E1, HSPB7, PSME3IP1, MAP7D1, TFE3,
COL7A1, MECP2, MORF4L2, SPANXC, RANBP9, ZFAND3, TPRA1, CSRP1, ELSPBP1, TULP4, KIR2DL1, KCNMB1, CNN2, FLG, ZNF410, DMPK, IFI6, LAMB2, SCN1B, CLTA, CLTCL1, YARS1, SLC6A8, ERF, QKI,
CMTR1, ACTN1, TSNAXIP1, TXNL4B, MEGF6, IFIT5, KRT81, PEX3, PKD1, TPM4, PCDHGB6, ZER1, SEC14L3, LAMP2, CAPZB, ATP6AP2, ABCA1, SCG5, DMWD, AP2S1, DDX19A, SLC2A8, KIR2DL2, COL18A1, NUCB1,
KCTD15, CLC, PEF1, TPM1, PLA2G4C, GRIA3, GBP1, SLC25A14, MYF6, PTPRE, PAQR6, ZNF580, VAC14, POLR1G, ZC3HAV1, HLA-C, ATP6V0D1, TAS2R8, ISG15, FLOT1, COL5A1, PORCN, ZZZ3, UBA1, CHAC1,
CYP11B2, MSTN, PHACTR4, FAM50A, KLK15, SF3B5, LRP1, IRAK1, NAALADL1, ABL1, GNAI2, B4GALT1, BPESC1, ABHD4, MYL9, PPARD, DSTYK, KRABD4, RFX2, NFIC, THBS1, LMO4, HHAT, GNPDA1, CALB2,
OR1A2, GLB1, NAPA, CTH, CUTA, TENM2, PPP1R12B, DACT1, ZNF350, NPPB, C6, DCAF10, VWA1, RUSC2, ECE1, PLXNB3, KCNJ12, TJAP1, TEAD3, MICAL3, ECM2, ARAF, PIGQ, DHDDS, RRAD,
ZBTB20, SNRPC, NFIX, CXCL11, TCEAL4, MAP4, MAPKAPK2, COL4A1, MAF, WDR45, TRAM2, AHDC1, MSH3

Low expression (189):
EIF4ENIF1, PPP1CC, SF3B1, CIDEB, BRAF, WDR37, MAPKAPK5, ANAPC1, RPP38, MOGS, SLC12A2, LARGE1, TBL1XR1, ZBTB44, TMEM135, RANBP17, RBX1, KCNS1, ATG16L1, SUV39H2, PSME4, DEPTOR, USPL1, C1D, ZNF329,
CEPT1, DDX42, PRKCB, PRPSAP1, DNAJC4, IMMT, ZFC3H1, EIF4A2, ADAM28, CLK4, UQCR10, ALG8, ALOX12, SNX17, TUG1, GMCL1, ODAD2, EIF4B, XPO4, GCN1, ABCE1, SEC23B, SH3GL3, TM9SF2, SRD5A3,
OSGEPL1, ADI1, SF3A1, PFKFB2, EED, SMARCE1, DAAM2, COLEC10, MBTPS2, PUS7L, RAN, ACOX1, PIGL, TMEM177, BTRC, SSB, CHEK2, DLAT, POLG2, DIAPH3, AASDHPPT, STAMBP, MAP3K20, UBA6, EIF3D,
IDI1, DCAKD, USP19, PCMTD2, THOC5, CFHR2, GRIN2B, MRPL16, CD226, FN3KRP, JAK2, PWP2, UTP6, PRKAR1A, NR2E3, NR1H3, PPAT, PPIG, EEF1B2, SLC29A1, PPM1B, PDHX, HS3ST1, GTF3C3, PIKFYVE,
ERCC4, POLR1D, DCAF8, MVK, NELFCD, LIPT1, METAP1, NARS2, CCDC121, HMGCS1, ARID4A, ZNF273, MBIP, DNAJB14, DDB1, USP15, AMZ2, UTP3, XPO1, SLC25A3, NPHS1, MCTP2, NOL11, NDUFAB1, PTGES,
MRPS7, SDHD, GIGYF2, TES, SCAF11, TSG101, UQCRC2, DDX1, RFPL3, SLC35C1, LOC642236, CLMN, CD248, NECTIN1, SNX15, RUNDC3A, NSUN6, SLAMF7, ORC2, CREBZF, FAM234B, NDRG1, RPE, SYT1, LAMP3,
EIF2B1, PLEKHA2, PIGP, CTR9, MRPL35, TMC6, AIP, CCDC47, GCDH, TPBG, SLC4A1AP, MAP2K4, PPA1, TMEM185B, DLD, RNF139, KLHDC2, MSMO1, TMEM50B, PMS1, NTS, CCDC86, ALG9, NUDT9, HADHA,
DRG1, CLPB, ANKRD46, RPAIN, SDHA, BRIP1, CHKA, GDE1, UTP18, GEMIN6, SERPINA1, COX10, GTF3C2, SPTLC2
